Organism: Homo sapiens
Source: ChEA3 tissue library, innate immunity
Content: genes co-expressed with the factor in samples of this tissue

Co-expressed genes (300):
RP1-207H1.2, RP11-810K23.6, RP11-1360M22.2, ELOCP20, ADAM6, MTCO2P33, RP11-93O14.1, AC104978.1, RP5-828K20.1, ELOCP28, RAD1P2, TNPO1P2, SAMD11P1, ENPP7P6, RPL21P106, TNPO1P3, ZNF962P, ZNF355P, TCEA1P4, CBLN4, RP4-535B20.2, RP11-58K22.2, RP11-950K24.2, ATP5MGP3, RPS26P47,
LMAN1L, RP11-3D23.1, RP11-216N14.7, ILDR1, IL3, RP11-468E2.6, RP11-673D15.7, TRAF6P1, IGKV4-1, UBA52P5, MLYCD, DNAH8, AP002884.2, SEL1L2, ZNF683, IGHJ2, CENPCP1, RP11-643G16.4, RP11-369K16.1, AC098614.2, RPS7P7, DAOA, FANCC, GAPDHP42, RP11-894J14.5,
RP11-6L6.2, PPP1R2P1, CCNP, RP11-123C21.2, MUC15, PSORS1C1, CCT8P1, CGA, NTAN1P2, PIN4P1, CH17-296N19.1, RSPH14, RPS11P7, RP11-355O1.7, ZBTB8OSP2, H4C16, IGHV4-34, RPS10P14, CTC-421K24.1, RPS16P5, GINS3, MEIKIN, PRKXP1, TRIM60, RPS18P9,
EEF1DP2, SLC35F4, ABCD2, UVSSA, MKRN2OS, RPL23AP37, CENPC, GRAP2, C11orf65, HNRNPCP4, BLK, PTCD2, PABPC1P3, CNTNAP3, ABHD6, TSTD3P, RP11-567M21.3, PIWIL1, RPL5P5, TSSK6, RP11-302B13.5, ZNF417, C6orf163, RP11-466F5.6, BAG5,
RP11-553N16.1, METTL21EP, RP11-244J10.1, GGT7, RPA1, MFSD2B, CHIC1, DUSP18, RHOXF2, NIPSNAP3B, FMO9P, KLF2P2, C4orf17, LRTM3, LDAH, SRP54-AS1, RP3-393P12.1, HNF1A, RP11-118H4.1, AC073072.1, LIAS, CTD-2124B8.2, HNRNPA1P4, RPL23AP74, NUCKS1P1,
GTF2IP11, PWWP2A, EIF5AP2, ZNF271P, ZNF252P, TTLL10, PPP1R3G, CTD-2583A14.11, POLH, ADAMTS7P4, SNX31, SSX7, CCDC138, CTB-133G6.1, YAE1, ARHGEF38, TBX21, FRMPD2, WNT9B, SPIN3, CHODL, RP11-244E17.1, NCR3, PEX3, STKLD1,
RP11-343H5.4, ZNF507, RP11-492D6.3, LINC00933, SLC22A11, SIRT3, RP11-407P18.1, RP1-199J3.5, ADGRF3, PEX11B, LBX2, GORASP1, RP11-390M11.1, CCDC141, S1PR5, NAIF1, CHRM2, ZNF812P, GLIPR1L1, VWA2, TRIM46, RP5-994D16.12, PTPN4, SOX30, TAF9BP1,
SLAMF6, POC5, POLG2, OR1AB1P, C2orf42, SHLD1, HNF4G, AOC4P, IGHV4-31, UNGP1, RAF1, LRRFIP1P1, MRGPRX3, ASB15, PLN, TANGO6, USP51, CD19, FAN1, SOWAHD, MBLAC1, RP11-1109M24.14, KCNRG, POTEH, ABC7-42418200C9.1,
RBM41, RP11-203F10.6, ANKUB1, G6PC1, FCRLA, CALHM1, STOML1, WFDC8, CFAP52, TRMT13, RPL30P11, AC133965.1, PIGO, RP11-777J24.1, BICDL2, ZNF540, EFNA4, LGR6, CTD-2207O23.3, DPY19L2, LSM11, C10orf88, ZNF623, LTN1, PCED1B,
IGHJ4, MORC2, TMEM210, RPSAP49, EXO5, ZNF587P1, PLA2G4E, RP11-460N11.2, CSK, ENPP7P8, TEX11, ANKRD23, FAM180A, ZNF695, FMO5, RP11-627K11.1, RP11-386I23.1, PGAP2, TRAF6, RHOXF2B, TP53, NDUFB4P11, DHX37, CIPC, WDR53,
APOD, RGSL1, FCRL5, CTSLP2, OTUD6A, ZPBP2, USP29, NUDT22, ZNF717, FGF9, MS4A1, SCN7A, RASSF9, C1orf159, AC063976.7, TEX15, CES2, XXBAC-BPG181B23.6, SLC25A21, SHC1P2, AL049794.1, CPB1, IGKJ2, GLT8D2, ZNF814,
HYAL4, TSEN54, ABHD17B, CYBC1, ZNF860, P2RX6, DYNC1I1, SEC24C, MFSD11, BCAS4, VCF1, WTAPP1, GMPPA, DET1, TUT4, LHX4, MESP2, SGSM3, NLRC5, PSMF1, RNF6, TGFB1I1, AC009961.5, CDC40, IVD

Transcription factor: ZNF488 (zinc finger protein 488)
